TIMM8A (Homo sapiens): relations recorded in curated interaction databases

TIMM8A interacts with ADRM1 (IntAct) [PMID 16990800]; AFG2B (BioGRID) [PMID 33961781]; AIFM1 (IntAct/BioGRID) [PMID 29568061]; AMBRA1 (BioGRID) [PMID 30166453]; ANKRD9 (BioGRID) [PMID 33961781]; APOO (BioGRID) [PMID 32877691]; ARID3A (IntAct/BioGRID) [PMID 32296183]; ARNT (BioGRID) [PMID 33961781]; ATP23 (BioGRID) [PMID 33961781]; BCKDK (IntAct/BioGRID) [PMID 32707033]; BRK1 (IntAct) [PMID 32814053]; C1QTNF2 (IntAct/BioGRID) [PMID 32296183]; C22orf39 (BioGRID) [PMID 33961781]; C6orf15 (BioGRID) [PMID 33961781]; CARS2 (BioGRID) [PMID 31536960]; CAVIN3 (IntAct/BioGRID) [PMID 32296183]; CCT5 (IntAct) [PMID 32814053]; CDA (BioGRID) [PMID 26344197]; CDC37 (BioGRID) [PMID 16611982]; CDT1 (IntAct/BioGRID) [PMID 26496610]; CHCHD4 (IntAct) [PMID 26387864]; CLUAP1 (BioGRID) [PMID 29615496]; COX14 (IntAct/BioGRID) [PMID 29568061]; COX4I1 (IntAct/BioGRID) [PMID 29568061, 34079125]; DIABLO (BioGRID) [PMID 32877691].
TIMM8A interacts with ERCC6L (BioGRID) [PMID 33961781]; FAM210B (BioGRID) [PMID 33961781]; FGFR3 (IntAct/BioGRID) [PMID 35384245]; FOXQ1 (IntAct/BioGRID) [PMID 35140242]; FOXRED1 (BioGRID) [PMID 25678554]; GFER (BioGRID) [PMID 33961781]; GLE1 (IntAct) [PMID 32814053]; H4C1 (BioGRID) [PMID 30804502]; H4C11 (BioGRID) [PMID 30804502]; H4C12 (BioGRID) [PMID 30804502]; H4C13 (BioGRID) [PMID 30804502]; H4C14 (BioGRID) [PMID 30804502]; H4C15 (BioGRID) [PMID 30804502]; H4C16 (BioGRID) [PMID 30804502]; H4C2 (BioGRID) [PMID 30804502]; H4C3 (BioGRID) [PMID 30804502]; H4C4 (BioGRID) [PMID 30804502]; H4C5 (BioGRID) [PMID 30804502]; H4C6 (BioGRID) [PMID 30804502]; H4C8 (BioGRID) [PMID 30804502]; H4C9 (BioGRID) [PMID 30804502]; HTT (IntAct) [PMID 32814053]; IMMP1L (IntAct/BioGRID) [PMID 31617661]; JOSD1 (IntAct/BioGRID) [PMID 19615732]; KRT15 (IntAct/BioGRID) [PMID 25416956].
TIMM8A interacts with LACTB (IntAct/BioGRID) [PMID 31617661]; LYZL6 (BioGRID) [PMID 33961781]; MAP3K14 (IntAct/BioGRID) [PMID 30833792, 32707033]; MAPK15 (IntAct/BioGRID) [PMID 32707033]; MAX (BIND) [PMID 12808131]; MICU2 (BioGRID) [PMID 33961781]; MT-ATP8 (BioGRID) [PMID 33961781]; NFKB2 (BioGRID) [PMID 27609421]; OCIAD1 (BioGRID) [PMID 33961781]; OIP5 (IntAct/BioGRID) [PMID 32296183]; OMA1 (IntAct/BioGRID) [PMID 31617661]; PAQR4 (BioGRID) [PMID 33961781]; PARL (IntAct/BioGRID) [PMID 31617661]; PCGF6 (IntAct/BioGRID) [PMID 27705803]; PDYN (BioGRID) [PMID 33961781]; PHB2 (BioGRID) [PMID 34079125]; PLGRKT (IntAct/BioGRID) [PMID 29568061]; PPA2 (BioGRID) [PMID 31536960]; PPIA (BioGRID) [PMID 31536960]; RAVER2 (BioGRID) [PMID 33961781]; RELA (BioGRID) [PMID 27609421]; RHOG (BioGRID) [PMID 31871319]; RPS6KB2 (IntAct/BioGRID) [PMID 32707033]; SCO1 (IntAct/BioGRID) [PMID 29568061]; SFXN1 (IntAct/BioGRID) [PMID 29568061].
TIMM8A interacts with SIK3 (IntAct/BioGRID) [PMID 32707033]; SLC25A12 (BioGRID) [PMID 32877691]; SOX6 (IntAct/BioGRID) [PMID 35140242]; SPRED1 (IntAct) [PMID 32814053]; STAM (BioGRID/HPRD) [PMID 12745081]; STAM2 (IntAct/BioGRID) [PMID 25416956, 25910212, 32296183]; STK19 (IntAct/BioGRID) [PMID 32707033]; STRADA (IntAct/BioGRID) [PMID 32707033]; STRADB (IntAct/BioGRID) [PMID 32707033]; TACC3 (BioGRID) [PMID 33961781]; TCF7L2 (IntAct/BioGRID) [PMID 30833792]; TIMM10 (BioGRID) [PMID 26344197]; TIMM13 (IntAct/BioGRID/HPRD) [PMID 11875042, 11956200, 17353931, 26344197, 33961781]; TIMM9 (BioGRID) [PMID 26344197]; TIMMDC1 (IntAct/BioGRID) [PMID 24344204]; TNIP2 (BioGRID) [PMID 27609421]; TRIB3 (IntAct/BioGRID) [PMID 32707033]; TSSK1B (IntAct/BioGRID) [PMID 32707033]; UBE2L6 (BioGRID) [PMID 22037423]; USP30 (IntAct/BioGRID) [PMID 19615732]; WFS1 (IntAct) [PMID 32814053]; XRCC3 (IntAct/BioGRID) [PMID 26496610]; YBEY (IntAct/BioGRID) [PMID 28514442, 33961781]; ZNF282 (BioGRID) [PMID 33961781]; ZRANB1 (BioGRID) [PMID 35944360].
TIMM8A is in a complex with TIMM13 (IntAct/CORUM) [PMID 11489896, 14681455]; TIMM23 (CORUM) [PMID 11489896].